Phenotype: Tremor (part 2 of 2)
Species: Homo sapiens
Database: Human Phenotype Ontology gene annotations
Description: An unintentional, oscillating to-and-fro muscle movement about a joint axis.
Identifier: HP:0001337
Synonyms: Tremors
Parent terms: is a Involuntary movements
Child terms with annotated genes: Resting tremor (65); Action tremor (236); Tremor by anatomical site (121)

Genes with this phenotype in their diseases, continued:
- ATP7B: Wilson disease (OMIM:277900, 3/3); Wilson disease (ORPHA:905, frequent)
- RNASEH2B: Aicardi-Goutières syndrome (ORPHA:51, occasional)
- VAPB: Autosomal dominant adult-onset proximal spinal muscular atrophy (ORPHA:209335, occasional); autosomal dominant adult-onset proximal spinal muscular atrophy (OMIM:182980, 1/8)
- SAMD12: epilepsy, familial adult myoclonic, 1 (OMIM:601068)
- TTC19: mitochondrial complex III deficiency nuclear type 2 (OMIM:615157)
- TRIM8: Early infantile developmental and epileptic encephalopathy (ORPHA:1934, occasional)
- STXBP1: STXBP1-related developmental and epileptic encephalopathy (ORPHA:599373, occasional); developmental and epileptic encephalopathy, 4 (OMIM:612164)
- SLC39A4: acrodermatitis enteropathica (OMIM:201100)
- VPS37D: Williams syndrome (ORPHA:904, very frequent)
- RNASEH2C: Aicardi-Goutières syndrome (ORPHA:51, occasional)
- GABBR2: Non-specific early-onset epileptic encephalopathy (ORPHA:442835, occasional); Atypical Rett syndrome (ORPHA:3095, occasional)
- FH: Hereditary pheochromocytoma-paraganglioma (ORPHA:29072, occasional)
- NTRK2: Non-specific early-onset epileptic encephalopathy (ORPHA:442835, occasional)
- RNU2-2: developmental and epileptic encephalopathy 119 (OMIM:621304, 1/1)
- PDE10A: Infantile-onset generalized dyskinesia with orofacial involvement (ORPHA:494526, occasional); infantile-onset generalized dyskinesia with orofacial involvement (OMIM:616921, occasional)
- PSAP (prosaposin): Atypical Gaucher disease due to saposin C deficiency (ORPHA:309252, occasional)
- MMACHC: methylmalonic aciduria and homocystinuria type cblC (OMIM:277400)
- JAG1 (jagged canonical Notch ligand 1): Charcot-Marie-Tooth disease, axonal, Type 2HH (OMIM:619574, 2/8)
- LYST: Chédiak-Higashi syndrome (ORPHA:167, occasional); Chediak-Higashi syndrome (OMIM:214500)
- GTF2IRD2: Williams syndrome (ORPHA:904, very frequent)
- PLP1: Pelizaeus-Merzbacher spectrum disorder (OMIM:312080, 1/1)
- CCDC141: Kallmann syndrome (ORPHA:478, occasional)
- STX1A: Williams syndrome (ORPHA:904, very frequent)
- AHI1: Joubert syndrome with ocular anomaly (ORPHA:220493, occasional); Isolated Joubert syndrome (ORPHA:475, occasional)
- GRM7: Early infantile developmental and epileptic encephalopathy (ORPHA:1934, occasional)
- SDHB: Hereditary pheochromocytoma-paraganglioma (ORPHA:29072, occasional); Sporadic pheochromocytoma/secreting paraganglioma (ORPHA:276621, occasional)
- HNF4A: Congenital hyperinsulinism due to HNF4A deficiency (ORPHA:263455, very frequent)
- GTF2I (general transcription factor IIi): Williams syndrome (ORPHA:904, very frequent)
- DAB1: Spinocerebellar ataxia type 37 (ORPHA:363710, frequent); spinocerebellar ataxia type 37 (OMIM:615945, occasional)
- CPLANE1: Isolated Joubert syndrome (ORPHA:475, occasional); Monomelic amyotrophy (ORPHA:65684, occasional); Orofaciodigital syndrome type 6 (ORPHA:2754, occasional)
- SPR (sepiapterin reductase): dopa-responsive dystonia due to sepiapterin reductase deficiency (OMIM:612716, 1/2); Dopa-responsive dystonia due to sepiapterin reductase deficiency (ORPHA:70594, frequent)
- PIBF1: Isolated Joubert syndrome (ORPHA:475, occasional)
- KIF1B: Hereditary pheochromocytoma-paraganglioma (ORPHA:29072, occasional)
- BEAN1: Spinocerebellar ataxia type 31 (ORPHA:217012, occasional)
- PINK1 (PTEN induced kinase 1): Young-onset Parkinson disease (ORPHA:2828, frequent)
- MDGA2 (MAM domain containing glycosylphosphatidylinositol anchor 2): Non-specific early-onset epileptic encephalopathy (ORPHA:442835, occasional)
- TMEM222: neurodevelopmental disorder with motor and speech delay and behavioral abnormalities (OMIM:619470, 5/17)
- FGF17: Kallmann syndrome (ORPHA:478, occasional)
- PUS7: intellectual developmental disorder with abnormal behavior, microcephaly, and short stature (OMIM:618342, 1/3)
- ABCB11: Intrahepatic cholestasis of pregnancy (ORPHA:69665, very rare)
- SLC20A2: Bilateral striopallidodentate calcinosis (ORPHA:1980, frequent); basal ganglia calcification, idiopathic, 1 (OMIM:213600)
- NAA60: Bilateral striopallidodentate calcinosis (ORPHA:1980, frequent); basal ganglia calcification, idiopathic, 1 (OMIM:213600)
- IVD: Isovaleric acidemia (ORPHA:33, occasional)
- GUK1: mitochondrial DNA depletion syndrome-21 (OMIM:621071, 1/1)
- KCNJ18: Thyrotoxic periodic paralysis (ORPHA:79102, frequent); thyrotoxic periodic paralysis, susceptibility to, 2 (OMIM:613239, 7/8)
- KCNC1: progressive myoclonic epilepsy type 7 (OMIM:616187)
- SNX10: Autosomal recessive malignant osteopetrosis (ORPHA:667, very frequent)
- NONO: intellectual developmental disorder, X-linked, syndromic 34 (OMIM:300967, 1/1)
- KIAA0586: Isolated Joubert syndrome (ORPHA:475, occasional)
- FGF12: Non-specific early-onset epileptic encephalopathy (ORPHA:442835, occasional)
- STARD7: epilepsy, familial adult myoclonic, 2 (OMIM:607876)
- ERCC5 (ERCC excision repair 5, endonuclease): xeroderma pigmentosum group G (OMIM:278780, occasional)
- ATP6V1A: Non-specific early-onset epileptic encephalopathy (ORPHA:442835, occasional)
- UBA5: Non-specific early-onset epileptic encephalopathy (ORPHA:442835, occasional)
- LNPK: neurodevelopmental disorder with epilepsy and hypoplasia of the corpus callosum (OMIM:618090, 1/3)
- ITM2B (integral membrane protein 2B): ABri amyloidosis (OMIM:176500)
- OSTM1 (osteoclastogenesis associated transmembrane protein 1): Autosomal recessive malignant osteopetrosis (ORPHA:667, very frequent)
- MRPL12: combined oxidative phosphorylation deficiency 45 (OMIM:618951, 1/1)
- FBXO28: Non-specific early-onset epileptic encephalopathy (ORPHA:442835, occasional)
- ANOS1: Kallmann syndrome (ORPHA:478, occasional)
- EIF2AK2: leukoencephalopathy, developmental delay, and episodic neurologic regression syndrome (OMIM:618877, 3/9)
- AP2M1 (adaptor related protein complex 2 subunit mu 1): Epilepsy with myoclonic-atonic seizures (ORPHA:1942, occasional); intellectual developmental disorder 60 with seizures (OMIM:618587, 1/4)
- SEMA3A: Kallmann syndrome (ORPHA:478, occasional)
- PROK2: Kallmann syndrome (ORPHA:478, occasional)
- VPS13D: autosomal recessive cerebellar ataxia-saccadic intrusion syndrome (OMIM:607317)
- TH (tyrosine hydroxylase): TH-deficient dopa-responsive dystonia (OMIM:605407)
- QDPR (quinoid dihydropteridine reductase): dihydropteridine reductase deficiency (OMIM:261630)
- NARS1: neurodevelopmental disorder with microcephaly, impaired language, epilepsy, and gait abnormalities (OMIM:619092, 2/8)
- RPGRIP1L (RPGRIP1 like): Joubert syndrome with renal defect (ORPHA:220497, occasional); Joubert syndrome with hepatic defect (ORPHA:1454, occasional)
- GABRA2 (gamma-aminobutyric acid type A receptor subunit alpha2): Non-specific early-onset epileptic encephalopathy (ORPHA:442835, occasional)
- PROKR2: Kallmann syndrome (ORPHA:478, occasional)
- VAMP1: Autosomal dominant spastic ataxia type 1 (ORPHA:251282, occasional)
- KIAA0753: Isolated Joubert syndrome (ORPHA:475, occasional); Orofaciodigital syndrome type 6 (ORPHA:2754, occasional)
- YY1: Gabriele-de Vries syndrome (ORPHA:506358, occasional); Gabriele de Vries syndrome (OMIM:617557, 1/9); Insulinoma (ORPHA:97279, very frequent)
- CLTC: Non-specific early-onset epileptic encephalopathy (ORPHA:442835, occasional)
- INPP4A: neurodevelopmental disorder with growth impairment, quadriparesis, and poor or absent speech (OMIM:621354, 2/2)
- SLC1A2: Non-specific early-onset epileptic encephalopathy (ORPHA:442835, occasional)
- ERCC4: Cockayne syndrome type 1 (ORPHA:90321, frequent); xeroderma pigmentosum group F (OMIM:278760, occasional)
- SLC25A4: Autosomal dominant progressive external ophthalmoplegia (ORPHA:254892, occasional)
- SLC18A2: brain dopamine-serotonin vesicular transport disease (OMIM:618049, 1/1); Brain dopamine-serotonin vesicular transport disease (ORPHA:352649, very frequent)
- SLC12A6: agenesis of the corpus callosum with peripheral neuropathy (OMIM:218000)
- HPD: Tyrosinemia type 3 (ORPHA:69723, occasional)
- C19orf12: neurodegeneration with brain iron accumulation 4 (OMIM:614298)
- CTSF: neuronal ceroid lipofuscinosis 13 (OMIM:615362, 3/4)
- PRORP: combined oxidative phosphorylation deficiency 54 (OMIM:619737, 1/8)
- CEP104: Isolated Joubert syndrome (ORPHA:475, occasional)
- HEXB: Sandhoff disease, adult form (ORPHA:309169, frequent)
- FGF14: Spinocerebellar ataxia type 27A (ORPHA:98764, very frequent)
- RHOBTB2: Early infantile developmental and epileptic encephalopathy (ORPHA:1934, occasional); Alternating hemiplegia of childhood (ORPHA:2131, occasional)
- CACNA1B: Non-specific early-onset epileptic encephalopathy (ORPHA:442835, occasional)
- LGI1: Early infantile developmental and epileptic encephalopathy (ORPHA:1934, occasional)
- VPS35: Parkinson disease 17 (OMIM:614203)
- SLC6A19: Hartnup disease (ORPHA:2116, frequent)
- RORA: intellectual developmental disorder with or without epilepsy or cerebellar ataxia (OMIM:618060, 8/13)
- ADA2: Sneddon syndrome (OMIM:182410); Sneddon syndrome (ORPHA:820, occasional)
- KMT2B: dystonia 28, childhood-onset (OMIM:617284, 1/6)
- GNAO1: Early infantile developmental and epileptic encephalopathy (ORPHA:1934, occasional)
- GTF3C3: neurodevelopmental disorder with dysmorphic facies, brain anomalies, and seizures (OMIM:621201, 3/3)
- POLG2: Autosomal dominant progressive external ophthalmoplegia (ORPHA:254892, occasional)
- TMEM127: Hereditary pheochromocytoma-paraganglioma (ORPHA:29072, occasional)
- IL17RD: Kallmann syndrome (ORPHA:478, occasional)
- NEUROD2: Early infantile developmental and epileptic encephalopathy (ORPHA:1934, occasional)
- TIMM8A: Mohr-Tranebjaerg syndrome (ORPHA:52368, occasional); deafness dystonia syndrome (OMIM:304700)
- DNMT3A: Sporadic pheochromocytoma/secreting paraganglioma (ORPHA:276621, occasional)
- CTC1 (CST telomere replication complex component 1): cerebroretinal microangiopathy with calcifications and cysts 1 (OMIM:612199)
- JAM2: Bilateral striopallidodentate calcinosis (ORPHA:1980, frequent); basal ganglia calcification, idiopathic, 1 (OMIM:213600)
- VPS13C: Young-onset Parkinson disease (ORPHA:2828, frequent)
- MTFMT: combined oxidative phosphorylation defect type 15 (OMIM:614947, occasional)
- INPP5E: Joubert syndrome with ocular anomaly (ORPHA:220493, occasional); Isolated Joubert syndrome (ORPHA:475, occasional); Joubert syndrome with hepatic defect (ORPHA:1454, occasional)
- KCNA2: Non-specific early-onset epileptic encephalopathy (ORPHA:442835, occasional); developmental and epileptic encephalopathy, 32 (OMIM:616366)
- PDYN: spinocerebellar ataxia type 23 (OMIM:610245, 3/4)
- TMEM63B: developmental and epileptic encephalopathy 118 (OMIM:621250, 1/1)
- PTS: BH4-deficient hyperphenylalaninemia A (OMIM:261640)
- UCHL1: Young-onset Parkinson disease (ORPHA:2828, frequent)
- CDKL5: Early infantile developmental and epileptic encephalopathy (ORPHA:1934, occasional); Atypical Rett syndrome (ORPHA:3095, occasional)
- DPAGT1: DPAGT1-congenital disorder of glycosylation (OMIM:608093, occasional); DPAGT1-CDG (ORPHA:86309, very rare)
- SLC38A3: Non-specific early-onset epileptic encephalopathy (ORPHA:442835, occasional)
- ATP13A2 (ATPase cation transporting 13A2): CLN12 disease (ORPHA:314632, frequent); Kufor-Rakeb syndrome (OMIM:606693, 4/4)
- PRICKLE1 (prickle planar cell polarity protein 1): epilepsy, progressive myoclonic, 1B (OMIM:612437)
- SCN3A (sodium voltage-gated channel alpha subunit 3): Non-specific early-onset epileptic encephalopathy (ORPHA:442835, occasional)
- PPP3CA: Non-specific early-onset epileptic encephalopathy (ORPHA:442835, occasional)
- TPI1: triosephosphate isomerase deficiency (OMIM:615512)
- NUTM2B-AS1: Oculopharyngeal Myopathy with Leukoencephalopathy 1 (OMIM:618637, 1/4)
- POLR1C: leukodystrophy, hypomyelinating, 11 (OMIM:616494, 8/8)
- COQ5: coenzyme q10 deficiency, primary, 9 (OMIM:619028, 1/3)
- MRPS34: combined oxidative phosphorylation deficiency 32 (OMIM:617664, 3/6)
- UFSP2: Non-specific early-onset epileptic encephalopathy (ORPHA:442835, occasional)
- ALDH18A1: autosomal recessive complex spastic paraplegia type 9B (OMIM:616586, occasional); Autosomal dominant spastic paraplegia type 9A (ORPHA:447753, occasional)
- PLA2G6: PLA2G6-related neurodegeneration, adult-onset (ORPHA:199351, frequent); autosomal recessive Parkinson disease 14 (OMIM:612953, 2/2)
- CLPB: 3-methylglutaconic aciduria, type VIIB (OMIM:616271, 1/5)
- METTL27: Williams syndrome (ORPHA:904, very frequent)
- CCDC88C: spinocerebellar ataxia type 40 (OMIM:616053, 1/2)
- OCA2: Angelman syndrome due to maternal 15q11q13 deletion (ORPHA:98794, occasional)
- CLIP2: Williams syndrome (ORPHA:904, very frequent)
- LRP12: oculopharyngodistal myopathy 1 (OMIM:164310, 1/4)
- PNKP: Early infantile developmental and epileptic encephalopathy (ORPHA:1934, occasional)
- PRDX1 (peroxiredoxin 1): methylmalonic aciduria and homocystinuria type cblC (OMIM:277400)
- PANK2: pantothenate kinase-associated neurodegeneration (OMIM:234200, 2/14); Atypical pantothenate kinase-associated neurodegeneration (ORPHA:216873, occasional)
- TOR1A: early-onset generalized limb-onset dystonia (OMIM:128100, 1/1)
- CEP120: Joubert syndrome with ocular anomaly (ORPHA:220493, occasional); Isolated Joubert syndrome (ORPHA:475, occasional)
- EPAS1: Sporadic pheochromocytoma/secreting paraganglioma (ORPHA:276621, occasional)
- TRMT5 (tRNA methyltransferase 5): combined oxidative phosphorylation defect type 26 (OMIM:616539, 1/2)
- POLG: Autosomal dominant progressive external ophthalmoplegia (ORPHA:254892, occasional); Spinocerebellar ataxia with epilepsy (ORPHA:254881, frequent)
- NSD1: Sotos syndrome (ORPHA:821, occasional)
- GOSR2 (golgi SNAP receptor complex member 2): progressive myoclonic epilepsy type 6 (OMIM:614018, 2/6)
- AMACR: Congenital bile acid synthesis defect type 4 (ORPHA:79095, occasional); alpha-methylacyl-CoA racemase deficiency (OMIM:614307, 1/1)
- ATXN7: spinocerebellar ataxia 7 (OMIM:164500, 2/2)
- ATM: ataxia telangiectasia (OMIM:208900); Ataxia-telangiectasia (ORPHA:100, very frequent)
- WDR81: cerebellar ataxia, impaired intellectual development, and dysequilibrium syndrome 2 (OMIM:610185)
- TOPORS: Orofaciodigital syndrome type 6 (ORPHA:2754, occasional)
- TWNK: Autosomal dominant progressive external ophthalmoplegia (ORPHA:254892, occasional)
- NIT1: brain small vessel disease 4 (OMIM:621313, 4/6)
- GABRA3: Thyrotoxic periodic paralysis (ORPHA:79102, frequent)
- SZT2: Non-specific early-onset epileptic encephalopathy (ORPHA:442835, occasional)
- ELN: Williams syndrome (ORPHA:904, very frequent)
- CEP126: Monomelic amyotrophy (ORPHA:65684, occasional)
- PRKCG: Spinocerebellar ataxia type 14 (ORPHA:98763, occasional)
- GABRB2: Non-specific early-onset epileptic encephalopathy (ORPHA:442835, occasional)
- MSTO1: mitochondrial myopathy-cerebellar ataxia-pigmentary retinopathy syndrome (OMIM:617675); Mitochondrial myopathy-cerebellar ataxia-pigmentary retinopathy syndrome (ORPHA:502423, frequent)
- HS6ST1: Kallmann syndrome (ORPHA:478, occasional)
- IFT74: Isolated Joubert syndrome (ORPHA:475, occasional)
- FGF8: Kallmann syndrome (ORPHA:478, occasional)
- SLC6A1: Epilepsy with myoclonic-atonic seizures (ORPHA:1942, occasional); epilepsy with myoclonic atonic seizures (OMIM:616421, 2/10)
- KCNC2: Non-specific early-onset epileptic encephalopathy (ORPHA:442835, occasional)
- HMBS: Acute intermittent porphyria (ORPHA:79276, very rare)
- CELF2: Non-specific early-onset epileptic encephalopathy (ORPHA:442835, occasional); developmental and epileptic encephalopathy 97 (OMIM:619561, 1/5)
- MAU2: Cornelia de Lange syndrome 7 (OMIM:621570, 1/1)
- OFD1 (OFD1 centriole and centriolar satellite protein): Isolated Joubert syndrome (ORPHA:475, occasional); Orofaciodigital syndrome type 1 (ORPHA:2750, occasional); Orofaciodigital syndrome type 6 (ORPHA:2754, occasional)
- CPA6: Genetic epilepsy with febrile seizure plus (ORPHA:36387, very rare)
- FOXG1: Non-specific early-onset epileptic encephalopathy (ORPHA:442835, occasional)
- WFS1: Wolfram syndrome 1 (OMIM:222300, 10/20)
- PPP2R5C: Houge-Janssens syndrome 4 (OMIM:621185, 1/1)
- RFC2: Williams syndrome (ORPHA:904, very frequent)
- DCC: Kallmann syndrome (ORPHA:478, occasional)
- RAB32: Parkinson disease 26, autosomal dominant, susceptibility to (OMIM:620923, 3/3)
- ATP1A2: Non-specific early-onset epileptic encephalopathy (ORPHA:442835, occasional); migraine, familial hemiplegic, 2 (OMIM:602481, 1/8); Alternating hemiplegia of childhood (ORPHA:2131, occasional)
- OXR1: isolated cerebellar hypoplasia/agenesis (OMIM:213000)
- TMEM216 (transmembrane protein 216): Orofaciodigital syndrome type 6 (ORPHA:2754, occasional)
- SPEN: Radio-Tartaglia syndrome (OMIM:619312, 3/32)
- YWHAG (tyrosine 3-monooxygenase/tryptophan 5-monooxygenase activation protein gamma): Non-specific early-onset epileptic encephalopathy (ORPHA:442835, occasional)
- LMNB1: Adult-onset autosomal dominant leukodystrophy (ORPHA:99027, frequent)
- HESX1: Kallmann syndrome (ORPHA:478, occasional)
- TACR3: Kallmann syndrome (ORPHA:478, occasional)
- ERCC6 (ERCC excision repair 6, chromatin remodeling factor): Cockayne syndrome type 1 (ORPHA:90321, frequent); Cockayne syndrome type 2 (OMIM:133540)
- VHL: Hereditary pheochromocytoma-paraganglioma (ORPHA:29072, occasional); Sporadic pheochromocytoma/secreting paraganglioma (ORPHA:276621, occasional)
- AR: Kennedy disease (OMIM:313200)
- CRAT: neurodegeneration with brain iron accumulation 8 (OMIM:617917, 1/1)
- PMM2: PMM2-congenital disorder of glycosylation (OMIM:212065, 1/3)
- NCF1 (neutrophil cytosolic factor 1): Williams syndrome (ORPHA:904, very frequent)
- PACS2: Non-specific early-onset epileptic encephalopathy (ORPHA:442835, occasional)
- TNFRSF1B: Sézary syndrome (ORPHA:3162, occasional)
- OPA1: Behr syndrome (OMIM:210000, 1/4)
- GABRG2: Non-specific early-onset epileptic encephalopathy (ORPHA:442835, occasional); Genetic epilepsy with febrile seizure plus (ORPHA:36387, very rare)
- CHD2: Epilepsy with myoclonic-atonic seizures (ORPHA:1942, occasional)
- ATP1A3: Non-specific early-onset epileptic encephalopathy (ORPHA:442835, occasional); dystonia 12 (OMIM:128235, 5/11); Alternating hemiplegia of childhood (ORPHA:2131, occasional)
- CACNA1A: Non-specific early-onset epileptic encephalopathy (ORPHA:442835, occasional); developmental and epileptic encephalopathy, 42 (OMIM:617106, 2/5); Alternating hemiplegia of childhood (ORPHA:2131, occasional); 1 more
- PMPCA: autosomal recessive spinocerebellar ataxia 2 (OMIM:213200); Autosomal recessive cerebelloparenchymal disorder type 3 (ORPHA:1170, occasional)
- PARS2: Non-specific early-onset epileptic encephalopathy (ORPHA:442835, occasional)
- SGCE: myoclonic dystonia 11 (OMIM:159900)
- RILPL1: oculopharyngodistal myopathy 4 (OMIM:619790, 1/10)
- TMEM237: Joubert syndrome with renal defect (ORPHA:220497, occasional); Isolated Joubert syndrome (ORPHA:475, occasional)
- GRM1: autosomal recessive spinocerebellar ataxia 13 (OMIM:614831, 10/10)
- NEMF: intellectual developmental disorder with speech delay and axonal peripheral neuropathy (OMIM:619099, 2/8)
- LIMK1: Williams syndrome (ORPHA:904, very frequent)
- PDGFRB: Bilateral striopallidodentate calcinosis (ORPHA:1980, frequent); basal ganglia calcification, idiopathic, 1 (OMIM:213600)
- SCN2A: Early infantile developmental and epileptic encephalopathy (ORPHA:1934, occasional); Genetic epilepsy with febrile seizure plus (ORPHA:36387, very rare); Alternating hemiplegia of childhood (ORPHA:2131, occasional)
- MT-ATP8 (mitochondrially encoded ATP synthase 8): Kearns-Sayre syndrome (ORPHA:480, occasional)
- MME: spinocerebellar ataxia 43 (OMIM:617018)
- HIVEP2: intellectual developmental disorder, autosomal dominant 43 (OMIM:616977, 1/5)
- PODXL: Young-onset Parkinson disease (ORPHA:2828, frequent)
- RFC4: Morimoto-Ryu-Malicdan neuromuscular syndrome (OMIM:621010, 1/1)
- SLC6A17: intellectual developmental disorder, autosomal recessive 48 (OMIM:616269, 5/5)
- CHD7: Kallmann syndrome (ORPHA:478, occasional)
- DARS2: Leukoencephalopathy with brain stem and spinal cord involvement-high lactate syndrome (ORPHA:137898, frequent); leukoencephalopathy with brain stem and spinal cord involvement-high lactate syndrome (OMIM:611105)
- ABCB4: Intrahepatic cholestasis of pregnancy (ORPHA:69665, very rare)
- MED11: neurodegeneration with developmental delay, early respiratory failure, myoclonic seizures, and brain abnormalities (OMIM:620327, 1/7)
- BAZ1B: Williams syndrome (ORPHA:904, very frequent)
- TMEM231: Orofaciodigital syndrome type 6 (ORPHA:2754, occasional)
- SLC25A22: Early infantile developmental and epileptic encephalopathy (ORPHA:1934, occasional)
- POLR3A: Wiedemann-Rautenstrauch syndrome (ORPHA:3455, occasional); leukodystrophy, hypomyelinating, 7, with or without oligodontia and/or hypogonadotropic hypogonadism (OMIM:607694, 11/19)
- MT-TL1: Kearns-Sayre syndrome (ORPHA:480, occasional)
- LMOD3: Severe congenital nemaline myopathy (ORPHA:171430, occasional)
- DNM1L: encephalopathy, lethal, due to defective mitochondrial peroxisomal fission 1 (OMIM:614388, 1/1); DNM1L-related encephalopathy due to mitochondrial and peroxisomal fission defect (ORPHA:330050, occasional)
- ACTL6B: Non-specific early-onset epileptic encephalopathy (ORPHA:442835, occasional)
- UBE3C: neurodevelopmental disorder with absent speech and movement and behavioral abnormalities (OMIM:620270, 2/3)
- GAMT: guanidinoacetate methyltransferase deficiency (OMIM:612736, 1/5)
- PRNP: Inherited Creutzfeldt-Jakob disease (ORPHA:282166, frequent); Gerstmann-Straussler-Scheinker syndrome (OMIM:137440)
- VCP: Adult-onset distal myopathy due to VCP mutation (ORPHA:329478, occasional)
- DNM1: Non-specific early-onset epileptic encephalopathy (ORPHA:442835, occasional)
- TTR: amyloidosis, hereditary systemic 1 (OMIM:105210)
- OPA3: optic atrophy 3 (OMIM:165300)
- HMGA2: 12q14 microdeletion syndrome (ORPHA:94063, frequent)
- EIF4H: Williams syndrome (ORPHA:904, very frequent)
- TMEM67: Isolated Joubert syndrome (ORPHA:475, occasional); Joubert syndrome with hepatic defect (ORPHA:1454, occasional)
- CLCN7: Autosomal recessive malignant osteopetrosis (ORPHA:667, very frequent)
- SBF2: Charcot-Marie-Tooth disease type 4B2 (ORPHA:99956, occasional)
- NUS1: Non-specific early-onset epileptic encephalopathy (ORPHA:442835, occasional); intellectual developmental disorder, autosomal dominant 55, with seizures (OMIM:617831, 5/6)
- LRPPRC (leucine rich pentatricopeptide repeat containing): congenital lactic acidosis, Saguenay-Lac-Saint-Jean type (OMIM:220111)

Genes in whose patients this phenotype was looked for and not seen (6):
- BORCS8 (BLOC-1 related complex subunit 8): neurodegeneration, infantile-onset, with optic atrophy and brain abnormalities (OMIM:620987, 0/3)
- PDE8B (phosphodiesterase 8B): autosomal dominant striatal neurodegeneration type 1 (OMIM:609161, 0/7)
- GTPBP2 : Jaberi-Elahi syndrome (OMIM:617988, 0/2)
- MDGA2 : developmental and epileptic encephalopathy 122 (OMIM:621608, 0/1)
- LGI1 : developmental and epileptic encephalopathy 121 (OMIM:621475, 0/5)
- ELFN1 (extracellular leucine rich repeat and fibronectin type III domain containing 1): Dursun-Ozgul neurodevelopmental syndrome (OMIM:621344, 0/9)

Further genes annotated to more specific terms (207):
AARS2, ABCB6, ABCB7, ABHD12, ACBD5, ADPRS, ADRA2B, AFG3L2, ALS2, ANO10, ANO3, ARSA, ATCAY, ATN1, ATP2B3, ATP6AP2, ATXN1, ATXN10, CACNA1C, CAMTA1, CARS1, CARS2, CDC42BPB, CHCHD2, CIZ1,
CLCN2, CLN5, COL6A3, COQ4, COX18, CSTB, CTDP1, CTNND2, CWF19L1, CYP27A1, CYP7B1, DBR1, DNAJC13, DNAJC19, DNMT1, DRD3, EEFSEC, EIF4G1, ELOVL4, EPG5, EPRS1, ERCC2, ERCC3, ERLIN1, ERLIN2,
FARS2, FBXO7, FLVCR1, FMR1, FUS, FXN, GABRA1, GALT, GBA2, GCK, GIGYF2, GJC2, GNE, GRIA3, GRIK2, GSS, GTF2E2, GTF2H5, GTPBP1, GTPBP2, HIBCH, HSD17B4, HSPD1, HYCC1, IFRD1,
IMPDH2, ITPA, JPH3, KARS1, KCNC3, KCND3, KCNJ10, KCNK4, KCNN2, KDM6B, KNSTRN, LAMA1, LAMB1, LEMD2, LMAN2L, LRRC7, MAG, MAL, MAN1B1, MAOA, MARS1, MPLKIP, MPZ, MRE11, MT-ATP6,
MT-CO1, MT-CO3, MT-CYB, MT-ND1, MT-ND2, MT-ND4, MT-ND4L, MT-ND5, MT-ND6, MYBPC1, NDRG1, NDUFS2, NFASC, NGF, NGLY1, NKX2-1, NKX6-2, NOL3, NOP56, NPTX1, OPHN1, PCDH19, PDK3, PEX10, PEX16,
PEX6, PGAP1, PHIP, PI4KA, PIGA, PIK3CA, PIK3CD, PIK3R5, PMP2, PNPLA6, POLR1A, POU4F1, PPP1R15B, PPP2R2B, PRDX3, PRKRA, PTEN, PTPA, PTRHD1, QRICH1, RAB39B, RAB3GAP2, RAPGEF2, RARS1, RBSN,
REEP2, RFC1, RNF113A, RNU12, RRM1, RTN2, SACS, SCARB2, SCP2, SEMA6B, SH3TC2, SIGMAR1, SKOR2, SLC19A3, SLC9A1, SLC9A6, SMG9, SMN1, SMN2, SORD, SPG11, SPTBN1, SPTBN2, SPTLC1, SPTLC2,
SYNE1, TARDBP, TARS1, TBC1D24, TECR, TENM4, TGM6, THG1L, TK2, TMCO1, TMEM106B, TMEM63A, TNRC6A, TOP3A, TPK1, TPP1, TPR, TRAPPC6B, TRMT2B, TSHR, TSPOAP1, UBQLN2, UFC1, UQCRC1, UROC1,
VLDLR, VPS13A, VRK1, VWA3B, XPNPEP3, ZFR, ZFYVE26
